Organism: Bos taurus
Source: Gene Ontology annotations
Aspect: biological process
Evidence codes: IEA electronic annotation

Genes annotated directly (3):
- SLC26A11 (solute carrier family 26 member 11): involved in, IEA
- MFSD8 (major facilitator superfamily domain containing 8): involved in, IEA
- SLC25A14 (solute carrier family 25 member 14): involved in, IEA

Further genes annotated to more specific terms (109):
TTYH2, CLCNK, BEST3, BSND, SLC20A2, SLC37A2, BEST2, SLC26A4, TTYH1, KCNK1, CLCN1, SLC17A7, P2RY4, CLCA2, SLC4A3, CLCN3, GABRG3, SLC26A2, SLC26A8, SLC13A1, BEST1, CLCC1, SLC4A1, ENPP1, SLC12A1,
GLRA3, GLRA1, GABRA1, GABRG2, SLC12A4, UCP2, SLC12A8, CLCA1, SLC12A3, SLC26A3, SLC34A3, PACC1, SLC12A2, SLC4A11, CLCA3, SLC5A5, SLC1A1, SLC1A3, GABRG1, CLIC4, LOC616319, SLC17A6, TTYH3, GABRQ, GABRR3,
GABRB3, CLCN6, GLRB, ANO2, GABRA5, ANO1, SLC5A6, SLC12A6, XPR1, GABRB2, GABRE, TMC4, SLC17A4, CLCN2, SLC6A1, SLC4A8, ABCG2, SLC34A1, SLC26A5, GABRP, CLIC1, SLC26A1, GABRB1, CLCA4, SLC26A6,
CLIC2, SLC34A2, SLC61A1, ANO10, GABRA6, GABRA3, GABRA4, SLC26A10, KCNQ1, CLCN5, CFTR, CLIC5, SLC37A4, BEST4, ANKH, SLC37A1, ANO8, CLNS1A, SLC4A2, GABRA2, ANO5, GLRA4, CLCN4, SLC4A9, SLC25A3,
CLCN7, SLC6A2, LOC784768, SLC12A9, SLC20A1, GABRR2, SLC12A7, SLC26A7, SLC12A5

GO term: inorganic anion transport
The directed movement of inorganic anions into, out of or within a cell, or between cells, by means of some agent such as a transporter or pore. Inorganic anions are atoms or small molecules with a negative charge which do not contain carbon in covalent linkage.
Identifier: GO:0015698
Parent terms: is a transport
Child terms with annotated genes: sulfite transmembrane transport (1); phosphate ion transport (15); chloride transport (88); molybdate ion transport (1); iodide transport (6); inorganic diphosphate transport (2); borate transport (1); inorganic anion import across plasma membrane (1); nitrate import (1); sulfate transmembrane transport (12)
